Organism: Mus musculus
Source: Gene Ontology annotations
Aspect: biological process
Evidence codes: IMP mutant phenotype

Genes annotated directly (3):
- Clcnka (chloride channel, voltage-sensitive Ka): acts upstream of or within, IMP (results in development of renal medulla) PMID:11423561
- Ctnnb1 (catenin beta 1): acts upstream of or within, IMP (results in development of renal medullary interstitium) PMID:19060336; IMP (results in development of medullary renal tubule) PMID:19060336
- Wnt7b (WNT family member 7B): acts upstream of or within, IMP (results in development of renal medullary interstitium) PMID:19060336; IMP (results in development of medullary renal tubule) PMID:19060336

GO term: renal inner medulla development
The process whose specific outcome is the progression of the renal inner medulla over time, from its formation to the mature structure. The renal inner medulla is unique to mammalian kidneys and is the innermost region of the mammalian kidney.
Identifier: GO:0072053
Synonyms: inner renal medulla development
Parent terms: is a animal gross anatomical part developmental process; part of kidney development
